GO term: glutathione disulfide oxidoreductase activity
Species: Caenorhabditis elegans
Database: Gene Ontology annotations
Description: Catalysis of the reaction: 2 glutathione + electron acceptor = glutathione disulfide + electron donor.
Identifier: GO:0015038
Synonyms: glutathione disulphide oxidoreductase activity
Parent terms: is a disulfide oxidoreductase activity
Child terms with annotated genes: glutathione-disulfide reductase (NADPH) activity (2); glutathione dehydrogenase (ascorbate) activity (5)
Aspect: molecular function
Evidence codes: IBA biological aspect of ancestor

Genes annotated directly (2):
- glrx-10 (Glutaredoxin-1): enables, IBA
- F10D7.3 (putative monothiol glutaredoxin F10D7.3): enables, IBA

Further genes annotated to more specific terms (7):
- C02D5.4 (Glutathione S-transferase omega)
- gsr-1 (Glutathione reductase, mitochondrial)
- gst-44 (Glutathione S-transferase omega)
- gsto-1 (Glutathione transferase omega-1)
- gsto-2 (putative glutathione transferase omega-2)
- gsto-3 (GST N-terminal domain-containing protein;Glutathione-dependent dehydroascorbate reductase)
- trxr-2 (putative glutathione reductase 2)
